Organism: Mus musculus
Source: MSigDB 2026.2.Mm, GO cellular component

Members (38):
- Alg1 (ALG1 chitobiosyldiphosphodolichol beta-mannosyltransferase)
- Alg13 (asparagine-linked glycosylation 13)
- Alg14 (asparagine-linked glycosylation 14)
- Alg2 (ALG2 alpha-1,3/1,6-mannosyltransferase)
- Alg5 (ALG5 dolichyl-phosphate beta-glucosyltransferase)
- Cers1 (ceramide synthase 1)
- Cers2 (ceramide synthase 2)
- Cers4 (ceramide synthase 4)
- Cers5 (ceramide synthase 5)
- Degs1 (delta 4-desaturase, sphingolipid 1)
- Degs1l (delta 4-desaturase, sphingolipid 1 like)
- Epm2a (epilepsy, progressive myoclonic epilepsy, type 2 gene alpha)
- Epm2aip1 (EPM2A interacting protein 1)
- Fdft1 (farnesyl diphosphate farnesyl transferase 1)
- Gm6993 (predicted gene 6993)
- Gnrh1 (gonadotropin releasing hormone 1)
- H13 (histocompatibility 13)
- Hmgcr (3-hydroxy-3-methylglutaryl-Coenzyme A reductase)
- Itpr3 (inositol 1,4,5-triphosphate receptor 3)
- Kdsr (3-ketodihydrosphingosine reductase)
- Lss (lanosterol synthase)
- Otulinl (OTU deubiquitinase with linear linkage specificity like)
- Pkd2 (polycystin 2, transient receptor potential cation channel)
- Plpp6 (phospholipid phosphatase 6)
- Ptpn1 (protein tyrosine phosphatase, non-receptor type 1)
- Rpl27 (ribosomal protein L27)
- Rps26 (ribosomal protein S26)
- Rps28 (ribosomal protein S28)
- Rps29 (ribosomal protein S29)
- Sppl2a (signal peptide peptidase like 2A)
- Sppl2b (signal peptide peptidase like 2B)
- Sppl2c (signal peptide peptidase 2C)
- Sppl3 (signal peptide peptidase 3)
- Sptlc1 (serine palmitoyltransferase, long chain base subunit 1)
- Sptlc2 (serine palmitoyltransferase, long chain base subunit 2)
- Sptssa (serine palmitoyltransferase, small subunit A)
- Sqle (squalene epoxidase)
- Vapa (vesicle-associated membrane protein, associated protein A)

Gene list: GOCC_CYTOPLASMIC_SIDE_OF_ENDOPLASMIC_RETICULUM_MEMBRANE
cytoplasmic side of endoplasmic reticulum membrane
Exact source: GO:0098554
